Gene set: HIF3A human tf ARCHS4 coexpression
Species: Homo sapiens
Database: Enrichr library ARCHS4 TFs Coexp
Set type: genes whose expression correlates most with the named gene across public RNA-seq samples
Resource: http://amp.pharm.mssm.edu/archs4

Genes (299):
AAMDC ABC7-42391500H16.4 AC000367.1 AC007679.1 AC125238.2 AC139143.2 ACTBL2 ACTBP1 ACTBP11 ACTBP14 ACTBP2 ACTBP6 ACTBP9 ACTG1P14 ACTG1P15 ACTG1P19 ACTG1P21 ACTG1P9 ADIRF AKR7A2 AL021546.6 ALDOAP1 AMFR ANAPC11 AP1M1
AP2S1 APCDD1L APOOL ARL2 ARL2-SNX15 ATP5F1EP2 BAD BIN2P2 BMP4 BOLA2 BST2 C10orf55 CAPG CARD19 CATSPER1 CAVIN3 CCDC124 CD58 CDCP1 CFL1 CFL1P4 CHIC2 CKLF CLIC1 CMTM7
COX5BP1 CPNE1 CSNK2B CST1 CST2 CST3 CST4 CTB-102L5.4 CTC-260F20.3 CTC-448F2.3 CTC-512J14.7 CTD-2207O23.10 CTD-2370N5.3 CUTA DAMA-236L13.20 DAP DDA1 DEGS1 DHH DOK7 DUSP1 DUSP4 DYNLT3 EEF1A1P16 EEF1A1P17
EEF1A1P22 EEF1A1P29 EEF1A1P30 EEF1A1P38 EEF1A1P7 EIF1P4 EIF4A1P10 EIF4A1P4 EIF5AL1 EIF6 ELK3 EMP3 ESAM FIBP FKBP1A FLOT1 FOS FOSL1 FSCN3 FTH1P5 GAPDHP29 GAPDHP37 GAPDHP51 GPAT2 GPR68
H3-5 HCFC1R1 HEPACAM HLA-K HMGA1 HMGA1P1 HNRNPA1P22 HOXD4 HRH1 HSD3B7 IER2 IFI27 IFI27L2 KAZALD1 KCNJ15 KLF6 KLRB1 KRABD1 KRT19P1 KRT86 KRT89P KRT8P18 KRT8P34 KRT8P36 KRT8P43
KRT8P5 LDHA LDHAP3 LDHAP4 LDHAP7 LGALS1 LHX3 LPIN3 LYPD4 MANBAL MCRIP1 MEA1 MFAP2 MICOS13 MRPL14 MRPL2 MTRNR2L10 MTRNR2L3 MTRNR2L4 MVB12A MYADML MYDGF MYEOV MYL6P2 NDUFA11
NDUFAF3 NDUFC2 NDUFS8 NEK8 NELFE NET1 NFKBIA NHERF2 NT5E OCIAD2 PDCD4 PDLIM4 PDLIM7 PFN1P10 PFN1P11 PHLDA2 PHYHD1 PLAU PLEK2 PLIN3 PLP2 PLPP2 PLPP4 POLR2E POLR2L
POTEG POTEKP PPIAL4A PPIAP22 PPIAP26 PRAF2 PRICKLE4 PRKAR1AP1 PRSS23 PRSS3 PYURF RAB34 RBBP4P3 RBBP4P4 RBBP4P5 RNASEK-C17orf49 RNF168 RP1-130H16.18 RP11-104D3.2 RP11-126D17.1 RP11-12M9.4 RP11-136C24.3 RP11-147K6.2 RP11-217O12.1 RP11-259P6.3
RP11-267J23.1 RP11-274E7.2 RP11-311D14.1 RP11-330L19.2 RP11-344H11.5 RP11-352E6.2 RP11-353H3.1 RP11-435I10.4 RP11-440K22.1 RP11-481A20.10 RP11-509M23.1 RP11-543B16.2 RP11-613M5.2 RP11-641C17.1 RP11-64K7.1 RP11-697N18.1 RP11-745O10.4 RP11-762I7.5 RP11-804H8.5 RP11-95M15.2 RP3-406A7.3 RP3-499B10.3 RP4-570O12.2 RP4-765C7.2 RPH3AL
RPL21P7 RPL32P9 RPL39P5 RPS14P8 RPS4XP19 RPS4XP22 RPS6P25 RRP7A RTL8A RTL8B RTL8C S100A10 S100A13 S100A16 S100A3 S100A4 S100A5 S100A6 SELENOH SENP3-EIF4A1 SFXN3 SLC25A48 SLC29A1 SLC35B2 SLCO4A1
SMAGP SMIM29 SNRPB SNRPC SPANXB1 SPANXC SRPX TBCB TBCC TBXA2R TECR TGFB1I1 TGFBR3L TIMM17B TMEM109 TMEM147 TMEM14C TMEM171 TMEM179B TMEM92 TMSB4X TNFAIP3 TNFRSF12A TNFRSF18 TNFSF13B
TOMM34 TRADD TRAPPC5 TRDC TRMT112 TSC22D3 UBBP1 UBBP3 UQCR11 UQCRFS1P1 UQCRHL UQCRQ URGCP-MRPS24 VAMP8 WASHC3 WDR83OS WFDC10B WFDC3 XAGE1A XAGE1B ZFP36 ZFP36L1 ZNF333 ZNF688
